Organism: Homo sapiens
Source: ChEA3 tissue library, endocrine glands
Content: genes co-expressed with the factor in samples of this tissue

Co-expressed genes (300):
MARK2P13, OR1G1, SPATA31D2P, SLC22A12, RP11-546B8.6, ENO1P2, RP11-504E21.1, OR52B3P, PADI6, RP11-366M4.8, AZGP1P2, FAM166AP3, CTC-499B15.1, CTD-2126E3.5, OR6B1, ESRRAP1, ZSWIM5P2, PPP1R26P5, TAS2R62P, PUDPP1, MROH3P, RP11-679I18.4, SPPL2C, PPP1R26P2, RP11-366M4.18,
RP11-561N12.5, CFHR5, KRTAP5-8, GAGE10, RP11-147B8.4, RP11-85L21.5, RP11-126O22.6, VN1R76P, ASNSP6, RP11-347H15.2, ZSWIM5P1, TSPY2, TSPY3, TMCO5A, PTBP1P, VAX1, CTBP2P7, OR51F3P, CTC-360J11.7, RP11-378I6.2, OR8K5, OR8D4, REXO1L4P, SPMAP1, NPAS4,
SRIP1, IFNA4, AADACL3, OR10K1, TMEM89, OR7E15P, TP53TG3E, CLUHP5, PLA2G2F, AC005014.5, SMARCE1P5, RP11-368M16.10, RP11-379K17.5, TSPY8, ZEB2P1, AC006466.5, AC092421.1, PYHIN5P, CTD-2267G17.2, AC084121.17, ITM2BP1, AC136616.1, OR13C9, LPCAT2BP, RPSAP62,
RP11-681L4.2, OR7E115P, GAS2L2, OR4K14, RP11-597A11.4, CRISP1, RP5-1059H15.1, TSPY10, IMPDH1P6, RPL31P52, ATOH1, CH17-13I23.2, LL0XNC01-116E7.5, RP11-20B24.3, C3P1, CIMIP7, RP11-25C15.1, RFKP2, TRMT112P7, RP11-348A7.1, FRG2LP, GUSBP10, DUX4L34, HM190170.1, TSEN15P1,
SLAMF9, AK4P2, SLC38A8, RP11-1084J3.1, SNRPFP2, RIMKLBP1, KRT8P7, RP11-108N13.1, KRT8P47, TUBB4BP5, RP11-635O16.1, FAM166AP2, FAM90A21P, DUX4L46, RP11-434C1.5, XXBAC-B476C20.10, CYP4F34P, RP11-160C18.4, IFNA16, TBC1D3P6, CEND1P1, RP11-391J13.1, RP11-306K13.1, KIF2B, LMX1A,
RP11-126O22.7, ABCD1P3, AC023274.6, MTND5P3, C1GALT1P3, RP11-323I15.2, RP11-351I21.6, TRPC3, RP11-213G2.5, RBM22P5, CTD-2022H16.1, RP11-384B12.3, HTR1B, OR3A2, FUNDC2P4, RP11-548K12.4, PPP2R2DP1, RP11-108B14.4, C4orf50, CTD-3088G3.4, CCT4P1, TBX10, IL22RA2, SLC25A5P6, DUSP29,
UNC93A, RP11-378J18.6, SSX7, RP11-83A24.1, RP11-19G24.2, RPS5P2, PRB1, AZGP1P1, OR5AW1P, TRIM49D2, RP11-451O13.1, RP11-184C23.4, KCNH4, USP17L7, CYP4F2, RP11-358N4.3, AC027124.2, OR10G5P, DNM1P48, OR2T11, RP11-44F14.4, RP11-67H24.1, CH507-154B10.3, MRPS21P8, OR4C15,
PCMTD1P7, RP11-96K14.1, RP11-3J11.1, AHCYP4, POM121L10P, GS1-304P7.2, RP11-536C10.11, RP11-613H2.3, PRAMEF5, COL6A4P2, OR5P1P, TRIM49D1, SPATC1, OR7E111P, RP11-163O19.3, CTB-50L17.2, H1-8, RP11-1325J9.1, SNX33P1, CCIN, AC112198.1, SDCBPP2, HMGB3P5, RP11-690C23.4, RP11-694I15.7,
CTD-2110K23.1, HMGA1P7, RP11-807H22.6, AFG3L2P1, AF131216.1, AC087499.5, RP11-74E24.2, DUX4, SNAI3, OR7E140P, CTD-2224J9.7, RP11-331F4.1, PGC, CTD-2517O10.5, RP11-9M16.3, RP11-744H18.1, ZSWIM5P3, OR5B2, PTMAP1, TP53TG3C, ETV3L, PPP6R2P1, CYP2G2P, CTD-2119L1.1, SPDYE20P,
GARIN1A, DUSP8P2, PFKFB1, RP11-9E13.4, RP11-548K12.3, GUCY2GP, CIMAP2, GRID2IP, SERBP1P3, CCDC63, LGALS16, DUX4L37, RP11-71B7.1, LDHAL6DP, ARMH1, FAM194C, MAFIP, CHRM1, PPP1R10P1, MYF5, NLRP6, KCTD9P2, SCOCP1, OLFM3, NPB,
ISX, SSX6P, IGFL1P1, RP11-506H20.2, MGAT4D, USP17L8, RP11-176H8.3, OR7E4P, RP11-287J9.1, TERT, PIGZ, RP1-209B5.2, CTD-2272G21.2, CTA-292E10.7, MICD, RPL21P24, RP11-561O4.1, C16orf90, RPL21P1, RP11-576C12.1, CEACAMP1, OR10H4, LCE1E, USP17L20, RLBP1,
RPL34P6, HOXA2, DLK2, PDIA2, NCAN, NOX3, UNC93B7, TUBG1P, SNRPCP14, FAM197Y2, OR7E126P, SSX4, SSX4B, GAPDHP55, GJC3, CLEC18B, FEN1P1, RP11-173M1.5, FXYD4, GOLGA6C, AC006987.6, PRR23D2, TP53TG3F, TBC1D29P, TEX19

Transcription factor: PDX1 (pancreatic and duodenal homeobox 1)
